# chemical compound accumulation: increased (sulfur(1+))

Organism: Saccharomyces cerevisiae S288C
Source: Saccharomyces Genome Database phenotype annotations

Genes whose perturbation gives this phenotype (41):
- MDM32 (Mdm32p): null, systematic mutation set PMID:23151179
- FAA3 (long-chain fatty acid-CoA ligase FAA3): null, systematic mutation set PMID:23151179
- MME1 (Mme1p): null, systematic mutation set PMID:23151179
- GTR2 (Gtr2p): null, systematic mutation set PMID:23151179
- PDR17 (phosphatidylinositol transporter): null, systematic mutation set PMID:23151179
- RPL1B (60S ribosomal protein uL1 RPL1B): null, systematic mutation set PMID:23151179
- RSM25 (mitochondrial 37S ribosomal protein mS23 RSM25): null, systematic mutation set PMID:23151179
- YMR304C-A: null, systematic mutation set PMID:23151179
- RPS12 (40S ribosomal protein eS12 RPS12): null, systematic mutation set PMID:23151179
- LDB18 (Ldb18p): null, systematic mutation set PMID:23151179
- ARN2 (siderophore transporter): null, systematic mutation set PMID:23151179
- GUT2 (glycerol-3-phosphate dehydrogenase): null, systematic mutation set PMID:23151179
- RPL16A (60S ribosomal protein uL13 RPL16A): null, systematic mutation set PMID:23151179
- GIN4 (protein kinase GIN4): null, systematic mutation set PMID:23151179
- UTR1 (NADH/NAD(+) kinase): null, systematic mutation set PMID:23151179
- PAF1 (Paf1p): null, systematic mutation set PMID:23151179
- FYV10 (glucose-induced degradation complex subunit FYV10): null, systematic mutation set PMID:23151179
- YJL028W (uncharacterized protein): null, systematic mutation set PMID:23151179
- RPS27B (40S ribosomal protein eS27 RPS27B): null, systematic mutation set PMID:23151179
- MIP1 (DNA-directed DNA polymerase gamma MIP1): null, systematic mutation set PMID:23151179
- YIL165C (uncharacterized protein): null, systematic mutation set PMID:23151179
- COA3 (Coa3p): null, systematic mutation set PMID:23151179
- SRV2 (adenylate cyclase-binding protein): null, systematic mutation set PMID:23151179
- KGD1 (alpha-ketoglutarate dehydrogenase KGD1): null, systematic mutation set PMID:23151179
- ISY1 (Isy1p): null, systematic mutation set PMID:23151179
- SDS3 (Sds3p): null, systematic mutation set PMID:23151179
- YIL054W (uncharacterized protein): null, systematic mutation set PMID:23151179
- BNR1 (formin BNR1): null, systematic mutation set PMID:23151179
- ATH1 (alpha,alpha-trehalase ATH1): null, systematic mutation set PMID:23151179
- OPI9 (Dubious open reading frame; unlikely to encode a functional protein, based on available experimental and comparative sequence data; partially overlaps the verified ORF VRP1/YLR337C): null, systematic mutation set PMID:23151179
- AGP2 (Agp2p): null, systematic mutation set PMID:23151179
- RNR3 (ribonucleotide-diphosphate reductase subunit RNR3): null, systematic mutation set PMID:23151179
- MSL1 (U2 snRNP complex subunit MSL1): null, systematic mutation set PMID:23151179
- MTF1 (RNA polymerase specificity factor): null, systematic mutation set PMID:23151179
- COA1 (Coa1p): null, systematic mutation set PMID:23151179
- ASE1 (Ase1p): null, systematic mutation set PMID:23151179
- SYG1 (Syg1p): null, systematic mutation set PMID:23151179
- MRPL20 (mitochondrial 54S ribosomal protein mL58 MRPL20): null, systematic mutation set PMID:23151179
- CBC2 (nuclear cap-binding protein subunit CBC2): null, systematic mutation set PMID:23151179
- COQ8 (protein kinase COQ8): null, systematic mutation set PMID:23151179
- QDR2 (cation transporter): null, systematic mutation set PMID:23151179

Parent terms: is a chemical compound accumulation: increased
